Decreased Macrophage Apoptosis MP:0011081
Mus musculus, Enrichr library MGI Mammalian Phenotype Level 4 2024

Set type: genes associated with a phenotype
Resource: http://www.informatics.jax.org/

Genes (11):
- Camk2g (calcium/calmodulin-dependent protein kinase II gamma)
- Casp4 (caspase 4, apoptosis-related cysteine peptidase)
- Ddit3 (DNA-damage inducible transcript 3)
- Ero1a (endoplasmic reticulum oxidoreductase 1 alpha)
- Fas (Fas cell surface death receptor)
- Ly96 (lymphocyte antigen 96)
- Mefv (Mediterranean fever)
- Pi4ka (phosphatidylinositol 4-kinase alpha)
- Prkce (protein kinase C, epsilon)
- Ticam1 (TIR domain containing adaptor molecule 1)
- Tlr4 (toll-like receptor 4)
